microRNA set: Myeloma
Species: Homo sapiens
Database: miEAA, HMDD precursor

microRNAs (14):
hsa-mir-27b, hsa-mir-181a-2, hsa-mir-483, hsa-mir-214, hsa-mir-19a, hsa-mir-15a, hsa-mir-203a, hsa-mir-20a, hsa-mir-126, hsa-mir-21, hsa-mir-150, hsa-mir-135b, hsa-mir-130a, hsa-mir-140
